Organism: Caenorhabditis elegans
Source: WormEnrichr library GO Molecular Function GeneRIF Predicted zscore
Set type: genes predicted for the term from their co-expression with genes already linked to it

Genes (200):
scd-1 dlg-1 pqn-15 lron-11 toca-1 F26F12.3 fln-2 ttyh-1 rbc-1 aex-3 Y64G10A.7 unc-2 igcm-1 let-526 shn-1 din-1 hbl-1 daf-1 coh-1 sor-1 pqn-87 frm-7 jmjd-3.1 epi-1 frm-5.1
ddr-2 daf-3 smp-1 kpc-1 ncam-1 etr-1 R03H10.2 Y54G2A.26 ptp-3 fmi-1 fmil-1 unc-53 syg-2 myrf-2 C06B8.7 mrck-1 gei-8 unc-70 pis-1 Y39G10AR.11 W03G11.4 lin-17 F46H5.4 cst-2 cnt-2
magi-1 sax-3 sup-37 pqn-41 K10C3.4 bam-2 F53B3.5 Y43F8C.3 dgn-1 vab-3 egl-30 toe-4 F28C1.3 tln-1 vps-50 rpm-1 egl-10 lin-14 gpb-1 cbp-1 afd-1 rbc-2 unc-51 tub-2 vab-15
lin-59 alg-1 unc-73 bed-2 col-99 ephx-1 lit-1 mab-20 zfh-2 lam-2 unc-26 cam-1 par-1 egl-19 ztf-6 lgl-1 cfi-1 set-19 mig-38 vab-1 crb-1 plx-1 nlr-1 ssl-1 grdn-1
bug-1 egl-27 F54C8.6 zag-1 hda-4 ebax-1 cdh-1 dyn-1 dex-1 tol-1 cpt-1 spc-1 apa-2 igcm-3 slo-1 madd-2 R09E10.5 jac-1 gck-4 wdfy-3 cdh-9 R04E5.8 unc-44 chd-3 daf-19
syg-1 olrn-1 rig-1 clec-78 daf-4 unc-33 dys-1 gei-4 ttx-1 zoo-1 src-1 chd-7 gogo-1 sma-1 B0353.1 ten-1 C24A8.6 ajm-1 daf-5 dep-1 grk-1 ptrn-1 sma-9 bris-1 rsf-1
hmr-1 Y75B8A.6 hif-1 ddr-1 dpy-21 dnbp-1 unc-16 K09F5.6 Y50D7A.8 plx-2 lrk-1 ptp-1 cdh-3 exc-7 efn-4 rho-1 sec-16A.2 set-16 nsy-1 ZK287.1 pac-1 mig-10 syd-2 hlb-1 cdh-4
F39C12.1 wnk-1 dip-2 lrch-1 F07C6.4 gap-2 rga-9 zfp-1 sea-2 sax-7 vab-10 sup-26 unc-40 egl-44 aat-3 tag-278 miz-1 F10G8.8 sam-10 unc-34 B0198.3 W06H8.6 ldb-1 lrp-2 nhr-119

Gene list: transmembrane receptor protein tyrosine kinase activity (GO:0004714)
